Gene list: PMC8298250-10142 2021 781 MOESM7 ESM.xlsx-postRep Vs postCOR down-Ensembl Gene
Species: Homo sapiens
Database: Enrichr library Rummagene signatures
Study: PMC8298250
Set type: gene sets mined from supplementary tables of open-access papers
Resource: https://rummagene.com/

Labelled down (13):
- DGKZ (diacylglycerol kinase zeta)
- EEF1A1P5 (eukaryotic translation elongation factor 1 alpha 1 pseudogene 5)
- B2M (beta-2-microglobulin)
- PARD3 (par-3 family cell polarity regulator)
- ZFYVE1 (zinc finger FYVE-type containing 1)
- FOSL1 (FOS like 1, AP-1 transcription factor subunit)
- SIGMAR1 (sigma receptor chaperone 1)
- EIF2D (eukaryotic translation initiation factor 2D)
- ACTL6A (actin like 6A)
- EEF1A1 (eukaryotic translation elongation factor 1 alpha 1)
- PRPF19 (pre-mRNA processing factor 19)
- FGA (fibrinogen alpha chain)
- PPIL2 (peptidylprolyl isomerase like 2)
